Organism: Homo sapiens
Source: Harmonizome dataset Rummagene Transcription Factor Associations 2026
Set type: transcription factor
Association: gene-transcription factor associations from automated text-mining of biomedical literature
Measurement: association by text-mining

Genes (10):
NFE2 MAFB HTRA2 HSF1 JUNB OPA1 TXN2 SIRT1 SOD2 PITRM1

Gene set: PMC11286465-DataSheet1.PDF-8-FOS_FOS
Study: PMC11286465
